GO term: protein C inhibitor-TMPRSS7 complex
Species: Canis lupus familiaris
Database: Gene Ontology annotations
Description: A heterodimeric protein complex that contains protein C inhibitor (SERPINA5) and transmembrane protease serine 7 (TMPRSS7); formation of the complex inhibits the serine protease activity of transmembrane protease serine 7.
Identifier: GO:0036024
Synonyms: PCI-TMPRSS7 complex; plasma serine protease inhibitor-TMPRSS7 complex; protein C inhibitor-matriptase-3 complex; protein C inhibitor-transmembrane protease serine 7 complex; serpin A5-TMPRSS7 complex; SERPINA5-TMPRSS7 complex
Parent terms: is a serine protease inhibitor complex
Aspect: cellular component
Evidence codes: IEA electronic annotation

Genes annotated directly (1):
- SERPINA5 (serpin family A member 5): part of, IEA
